positive regulation of transforming growth factor beta1 production
Canis lupus familiaris, Gene Ontology annotations

Any process that activates or increases the frequency, rate, or extent of production of transforming growth factor-beta1.

Identifier: GO:0032914
Synonyms: positive regulation of TGF-B1 production; positive regulation of TGFB1 production; up regulation of transforming growth factor-beta1 production; up-regulation of transforming growth factor-beta1 production; upregulation of transforming growth factor-beta1 production
Parent terms: is a regulation of transforming growth factor beta1 production; is a positive regulation of transforming growth factor beta production
Regulates: positively regulates transforming growth factor beta1 production
Aspect: biological process
Evidence codes: IEA electronic annotation

Genes annotated directly (2):
- ATP6AP2 (ATPase H+ transporting accessory protein 2): involved in, IEA
- LUM (lumican): involved in, IEA
